microRNA set: RPL35A
Species: Homo sapiens
Database: miEAA, NPInter mature

microRNAs (45):
hsa-miR-125a-3p, hsa-miR-125b-5p, hsa-miR-1276, hsa-miR-1290, hsa-miR-130a-3p, hsa-miR-134-5p, hsa-miR-196a-3p, hsa-miR-196b-3p, hsa-miR-204-3p, hsa-miR-205-5p, hsa-miR-211-3p, hsa-miR-212-5p, hsa-miR-2278, hsa-miR-23a-3p, hsa-miR-23b-3p, hsa-miR-296-3p, hsa-miR-29a-3p, hsa-miR-300, hsa-miR-30b-3p, hsa-miR-30d-3p, hsa-miR-30e-3p, hsa-miR-3118, hsa-miR-3184-3p, hsa-miR-324-3p, hsa-miR-326,
hsa-miR-330-3p, hsa-miR-335-3p, hsa-miR-338-3p, hsa-miR-362-5p, hsa-miR-381-3p, hsa-miR-423-5p, hsa-miR-4500, hsa-miR-452-3p, hsa-miR-4676-3p, hsa-miR-500b-5p, hsa-miR-548m, hsa-miR-590-3p, hsa-miR-652-3p, hsa-miR-664a-3p, hsa-miR-665, hsa-miR-760, hsa-miR-766-3p, hsa-miR-892c-3p, hsa-miR-9-5p, hsa-miR-98-5p
